Compound: etodolac
Species: Homo sapiens
Database: DSigDB
Evidence: text mining of abstracts

Genes named with it (2):
- COX8C (cytochrome c oxidase subunit 8C): PMID 21888867, 21472312, 20696045, 22460833, 24503782
- PTGS1 (prostaglandin-endoperoxide synthase 1): PMID 24084720, 21415533, 21415533, 19879866, 20004922
